endosomal lumen acidification
Saccharomyces cerevisiae S288C, Gene Ontology annotations

Any process that reduces the pH of the endosomal lumen, corresponding to an increase in hydrogen ion concentration.

Identifier: GO:0048388
Parent terms: is a intracellular pH reduction; part of endosome organization
Aspect: biological process
Evidence codes: NAS non-traceable author statement

Genes annotated directly (16):
- VMA6 (H(+)-transporting V0 sector ATPase subunit d): involved in, NAS PMID:11948198
- VMA8 (H(+)-transporting V1 sector ATPase subunit D): involved in, NAS PMID:11948198
- VMA10 (H(+)-transporting V1 sector ATPase subunit G): involved in, NAS PMID:11948198
- VMA13 (H(+)-transporting V1 sector ATPase subunit H): involved in, NAS PMID:11948198
- VMA9 (H(+)-transporting V0 sector ATPase subunit e): involved in, NAS PMID:11948198
- VMA16 (H(+)-transporting V0 sector ATPase subunit c''): involved in, NAS PMID:11948198
- VMA4 (H(+)-transporting V1 sector ATPase subunit E): involved in, NAS PMID:11948198
- VMA11 (H(+)-transporting V0 sector ATPase subunit c'): involved in, NAS PMID:11948198
- VMA5 (H(+)-transporting V1 sector ATPase subunit C): involved in, NAS PMID:11948198
- VMA7 (H(+)-transporting V1 sector ATPase subunit F): involved in, NAS PMID:11948198
- VOA1 (Voa1p): involved in, NAS PMID:11948198
- VMA3 (H(+)-transporting V0 sector ATPase subunit c): involved in, NAS PMID:11948198
- VMA1 (H(+)-transporting V1 sector ATPase subunit A): involved in, NAS PMID:11948198
- YPR170W-B (uncharacterized protein): involved in, NAS PMID:11948198
- STV1 (H(+)-transporting V0 sector ATPase subunit a): involved in, NAS PMID:11948198
- VMA2 (H(+)-transporting V1 sector ATPase subunit B): involved in, NAS PMID:11948198

Complexes and other annotated entities (1):
- Vacuolar proton translocating ATPase complex, Golgi variant: involved in, NAS PMID:11948198
